Organism: Homo sapiens
Source: Harmonizome dataset COSMIC Cell Line Gene Mutation Profiles
Set type: cell line
Association: gene-cell line associations by mutation of gene in cell line
Measurement: gene mutation by data aggregation

Genes (986):
ABCA12, ABCA13, ABCA6, ABCA7, ABCB6, ABCC9, ABCG5, ABHD16A, ABL1, ACAD9, ACADL, ACAN, ACER2, ACOX3, ACRV1, ACSBG1, ACSM1, ACTL6B, ADA2, ADAMTS20, ADAMTS7, ADAMTS8, ADAMTSL2, ADAMTSL4, ADCY10,
ADCY5, ADCY8, ADGRA1, ADGRE3, ADGRF3, ADGRG4, ADGRL1, ADGRL4, ADRA1A, ADSL, AEBP1, AFF2, AGAP10P, AGAP2, AGXT2, AHNAK, AIPL1, AJUBA, AKAP13, AKAP6, ALDH4A1, ALK, ALMS1, ALOX15, ALPP,
AMY1C, ANKFN1, ANKHD1, ANKHD1-EIF4EBP3, ANKK1, ANKLE1, ANKRD18A, ANKRD28, ANKRD30A, ANXA5, AOX1, AP4B1, APBA1, APLP2, APOB, AQP7, ARHGAP25, ARHGAP27, ARHGEF4, ARID1A, ARID1B, ARL11, ARMC1, ARMC2, ARMC5,
ARMC9, ARSH, ART1, ASB10, ASTN2, ATG9A, ATOSB, ATP10B, ATP13A1, ATP13A4, ATP1A3, ATP2B3, ATP2B4, ATP9A, ATRX, AXDND1, AXIN1, AXIN2, B4GALT3, BAIAP3, BAP1, BATF2, BCL11A, BCL6B, BIRC6,
BLK, BNC1, BOC, BPI, BPIFC, BPTF, BRAF, BRD10, BRPF1, BRWD3, BTD, C1QC, C1S, C2CD4B, C7, CABIN1, CACNA1A, CACNA1C, CACNA1F, CACNA2D3, CACNG5, CALN1, CAPN9, CAPS2, CARD11,
CARD6, CARD8, CARF, CASS4, CAT, CATSPERB, CCDC146, CCDC149, CCDC60, CCDC88C, CCL15, CCL25, CCNQ, CCNYL3, CCRL2, CD40, CD81, CDC42EP4, CDH1, CDH10, CDH13, CDH16, CDH18, CDH19, CDH23,
CDH5, CDH7, CDH8, CDH9, CDHR3, CDK5R1, CDS1, CDYL, CDYL2, CEACAM18, CEACAM19, CEACAM5, CELSR2, CEP350, CERS3, CES4A, CFAP57, CFAP65, CFTR, CGN, CHD5, CHD6, CHRNA3, CHRNA7, CHSY3,
CILP, CLASRP, CLCN4, CLGN, CLIP2, CLNK, CLSTN3, CLTA, CLUH, CMA1, CMYA5, CNBP, CNR1, CNTNAP2, CNTNAP5, COL11A1, COL11A2, COL25A1, COL26A1, COL4A3, COL4A4, COL5A1, COL5A2, COL5A3, COL6A3,
COQ3, CORIN, CORO6, CPE, CPNE1, CPO, CPXM1, CRX, CRYBA4, CSDE1, CSMD1, CSMD3, CSNK1A1L, CSNK1G2, CTNND2, CUL7, CX3CL1, CYP26B1, CYP3A7, CYP4A22, CYP4B1, DAGLA, DAO, DCST1, DDR1,
DDX27, DDX60, DES, DEUP1, DHRS7C, DHX35, DHX57, DIABLO, DIAPH1, DIP2A, DIRAS1, DLEC1, DLK1, DMAC2, DMC1, DMRT2, DNAAF3, DNAH1, DNAH11, DNAH5, DNAH7, DNAH9, DNAJB1, DNAJB8, DNAJC13,
DNER, DNTT, DOCK3, DOCK4, DOCK6, DOK5, DPP6, DSG3, DSN1, DUSP10, DZIP3, EBF2, ECE1, ECM1, EDNRA, EEF1E1, EHD3, EIF1B, EIF4A1, EIF4A3, EIF4G1, EIF5, ENOX1, ENTPD2, EPB41L1,
EPB41L4B, EPB42, EPHA7, EPHB2, ERC2, ERCC3, ERN2, ESR2, ETV6, EYS, F11R, F5, FAM111B, FAM124B, FAM184A, FAM25C, FANK1, FASLG, FASTKD3, FAT2, FAT3, FATE1, FBLN5, FBN3, FBXL18,
FBXO30, FBXO46, FBXO5, FBXW10, FBXW9, FCGR2B, FCRL5, FER1L6, FFAR2, FHDC1, FHIP2A, FLG, FLG2, FLNC, FLOT1, FLRT2, FLT3LG, FMN2, FMO4, FN1, FOXN1, FRAS1, FREM1, FRG1, FRG2C,
FRMD4B, FRMD7, FRMPD2, FRMPD4, FSHR, FSTL4, FUT6, FXR1, G6PC2, GABRA5, GAPDHS, GBA1, GBP4, GBP6, GC, GCC1, GCKR, GFM1, GFPT2, GH2, GIMAP5, GIMAP8, GJB6, GLB1L2, GLG1,
GLIS3, GMPPA, GNE, GOLM1, GON4L, GP5, GPAT3, GPATCH11, GPR162, GPRC5A, GPT, GRIA2, GRIN2A, GRIN2B, GRIN2D, GRIP1, GRM8, GSN, GSTCD, GSX2, GTF3C6, GUCA1C, H1-8, H2AC7, HBS1L,
HDAC7, HERC2, HHAT, HIGD2B, HIP1, HLA-C, HLA-DQB2, HOXA13, HOXC10, HRG, HTR2A, HTR3A, HUWE1, HYDIN, HYOU1, IFFO2, IGDCC3, IGDCC4, IGF2R, IHH, IKZF2, IL18R1, IL18RAP, IL1R1, IMMP2L,
INPPL1, INTS5, INTS6L, IPO13, IQGAP1, IRAG1, IREB2, IRF8, IRS4, IRX1, ISM1, ITGA5, ITGAL, ITGAM, ITGB3, ITIH2, ITIH4, ITPR1, JARID2, KALRN, KAT6A, KATNIP, KCNB1, KCNMB2, KCNN3,
KDM4A, KDR, KIAA0319, KIAA0319L, KIAA0825, KIAA1328, KIAA1671, KIF13A, KIF18A, KIF19, KIF7, KIFAP3, KIR2DL1, KIR2DL3, KIR2DS4, KLHL10, KLHL14, KLHL36, KLHL38, KLK9, KMT2C, KMT2D, KMT2E, KNTC1, KRT2,
KRT25, KRT28, KRT37, KRT6A, KRT81, KRT84, KRTAP5-1, KRTAP5-2, KRTAP5-8, L1CAM, L1TD1, L3MBTL2, L3MBTL4, LAMA3, LAMC2, LAMC3, LARP1B, LARP4B, LETM1, LGI2, LILRA2, LILRA5, LIMCH1, LIN7A, LINGO2,
LIPI, LMBR1, LRCH3, LRG1, LRP1B, LRRC63, LTBP1, LTBP2, LTBR, LTK, LZTS2, MAGEA12, MAGEA4, MAGEB16, MAGEC3, MAML1, MAP1B, MAP2K2, MAP7, MAPRE2, MAPT, MARCHF1, MAST1, MAST3, MAST4,
MBL2, MCF2L, MCU, MCUB, MED13, MED20, MELK, METTL13, MGAM, MICA, MICAL2, MIPOL1, MMP21, MMRN1, MORC2, MOV10L1, MPC1, MPHOSPH10, MRGPRG, MROH2B, MS4A6A, MSH6, MTRF1L, MTUS2, MUC12,
MUC16, MUC17, MUC20, MUC4, MVP, MXRA5, MYBPHL, MYCN, MYH1, MYH11, MYH13, MYH2, MYH9, MYO15A, MYO18B, MYO1A, MYO1C, MYO3A, MYO5C, MYO7B, MYO9A, MYO9B, MYOCD, MYOM3, MYT1,
MYT1L, NACC1, NALCN, NAPSA, NBN, NBPF10, NBPF9, NCOR1, NDST4, NEBL, NEK10, NEK11, NEK5, NELL1, NEXMIF, NF1, NFKBID, NHSL2, NLRP4, NME2P1, NME6, NME8, NMUR2, NOBOX, NOL8,
NONO, NOTCH2, NPDC1, NPHP4, NPR1, NPY5R, NR3C1, NR3C2, NRG1, NRXN1, NRXN2, NSUN5P1, NSUN7, NT5DC3, NUB1, NUCB1, NUP153, NUP160, NUP205, NUP214, NUPR1, OBSCN, OBSL1, OGFRL1, OR10J3,
OR10J5, OR11H4, OR2A5, OR2F1, OR4A15, OR4A16, OR4C13, OR4K14, OR4M1, OR4N2, OR4X2, OR51B2, OR52B4, OR52K1, OR52L1, OR5AK2, OR5AP2, OR5H1, OR5H14, OR6K6, OR8H3, OR9G4, ORC3, ORM1, OSBPL7,
OSGEP, OSGIN1, OTOL1, OTOP3, OTUD7A, P2RY2, PAAF1, PACSIN3, PAK1, PANX3, PARP6, PAXBP1, PCDH20, PCDHA13, PCGF1, PCLO, PCNT, PCSK5, PCSK6, PDCD7, PDE4DIP, PDS5B, PDXDC1, PEX6, PGD,
PGLYRP4, PHF3, PHKA1, PHLPP1, PI4KA, PIKFYVE, PKD1, PKN1, PKP2, PLA2G1B, PLAAT4, PLB1, PLCB1, PLD2, PLEC, PLEKHA2, PLEKHH1, PLG, PLIN4, PLXNA2, PLXNA4, PML, PNCK, PNKD, PNMA5,
POLR1C, POLR2A, POLR3C, POLR3GL, PPARD, PPFIA2, PPHLN1, PPP1CA, PPP1R27, PPP1R3A, PPP2R5C, PPP4R3A, PRAG1, PRAMEF2, PRB3, PRDM5, PRKAG3, PRLR, PROX1, PRPF40B, PRR12, PSD2, PSD4, PSG2, PSG4,
PSG6, PSG9, PSMA5, PSMD4, PTCH2, PTCHD1, PTCHD3, PTH2R, PTN, PTOV1, PTPN14, PTPN18, PTPRC, PTPRD, PTPRG, PTPRK, PTPRO, PTPRT, PTX4, PXDN, PYCR1, PYGB, R3HDM2, RAB31, RADIL,
RALGDS, RAPGEF5, RASGRP4, RBFOX1, RBM12B-AS1, RBM28, RBMXL2, RCBTB1, REG3A, RELB, RELN, RFTN1, RGMA, RGS9, RHPN1, RIBC2, RIMS1, RIMS2, RIPOR3, RIPPLY2, RNF135, RNF150, RNF152, RNF17, RNF180,
RNF2, RP1, RP1L1, RPL10L, RPL5, RPS6KA6, RSPH6A, RTEL1, RTN2, RUSC2, RYR1, RYR3, SACK1G, SALL4, SAMD11, SAMD12, SAMD7, SAMD9L, SCAP, SCN10A, SCN1A, SCN3A, SCN7A, SDK1, SEC14L5,
SECISBP2L, SECTM1, SEH1L, SELE, SELENON, SEMA3E, SEMA3F, SERPINA1, SERPINA3, SERPINB3, SERPINB4, SFXN2, SH2B2, SH3BP4, SH3GL3, SHISA9, SIGLEC12, SIGLEC7, SLC12A5, SLC12A9, SLC22A20P, SLC25A39, SLC26A3, SLC2A10, SLC35A1,
SLC4A5, SLC5A5, SLC6A12, SLC6A2, SLC6A3, SLC71A1, SLC9C2, SLCO1B7, SLCO1C1, SLFN13, SLIT3, SMARCD3, SMC1A, SNCAIP, SNX13, SORCS2, SOX5, SP110, SPAM1, SPATA12, SPRR2A, SPTAN1, SPTB, SPTBN5, SS18,
ST8SIA2, STAB1, STAG1, STARD9, STIL, STIP1, STK32C, STRADB, SUGT1, SULT2A1, SUZ12, SVEP1, SYNE1, SYT15, SYT16, SZT2, TAAR8, TAF1, TAF9, TAGLN2, TANGO6, TARDBP, TAS2R10, TAS2R30, TAX1BP1,
TBK1, TCAF1, TCP10L3, TECPR1, TECTA, TEKT2, TENM4, TESPA1, TET3, TFPI2, TFRC, TGM2, THADA, TJP3, TLE1, TM6SF1, TM7SF2, TMC5, TMC7, TMCO4, TMEM116, TMEM131, TMEM132B, TMEM144, TMEM217,
TMEM242, TMEM92, TMPRSS11E, TMPRSS15, TNFRSF1A, TNFRSF8, TNKS, TNR, TOE1, TONSL, TPBG, TPRXL, TPX2, TRA2B, TRAT1, TRH, TRIM56, TRMT11, TRNAU1AP, TRPM3, TRPV4, TSC22D2, TSEN34, TSHZ3, TSPAN1,
TSPAN13, TSPAN8, TSPOAP1, TTC21A, TTC28, TTF1, TTN, TUFT1, TWF2, TYK2, TYRO3, UBE2Q1, UBE2W, UBR5, UGT1A7, UGT2B7, UIMC1, UNC13A, UNC80, USF3, USP24, USP3, VAX2, VCF2, VIL1,
VNN1, VNN2, VPS13B, VPS39, WBP2NL, WDR19, WDR62, WDR87, WEE2, WIZ, WNT2, WWC1, XKR7, XPNPEP2, XPOT, XRCC5, XYLB, XYLT1, ZBTB7C, ZC3H13, ZCCHC2, ZCWPW1, ZDBF2, ZDHHC19, ZFHX4,
ZFYVE16, ZIC5, ZNF114, ZNF189, ZNF282, ZNF292, ZNF3, ZNF354B, ZNF429, ZNF445, ZNF484, ZNF516, ZNF521, ZNF532, ZNF534, ZNF546, ZNF548, ZNF550, ZNF554, ZNF600, ZNF618, ZNF667, ZNF676, ZNF677, ZNF682,
ZNF691, ZNF70, ZNF707, ZNF711, ZNF791, ZNF812P, ZNF814, ZNF878, ZSCAN18, ZSCAN21, ZSCAN5B

Set: CP67-MEL
